# abnormal response to tactile stimuli

Organism: Mus musculus (genes given as human orthologs)
Source: Harmonizome dataset MPO Gene-Phenotype Associations
Set type: phenotype
Association: gene-phenotype associations from phenotyping studies of knockout mice
Measurement: association by various assays depending on phenotype

anomaly in the reflex action normally induced by touch or pain (Mammalian Phenotype Ontology, MP_0005316)

Genes (88):
- ABCD4 (ATP binding cassette subfamily D member 4)
- ADCY1 (adenylate cyclase 1)
- ALDH2 (aldehyde dehydrogenase 2 family member)
- ARHGEF4 (Rho guanine nucleotide exchange factor 4)
- ASIC3 (acid sensing ion channel subunit 3)
- ATP1A2 (ATPase Na+/K+ transporting subunit alpha 2)
- B9D1 (B9 domain containing 1)
- BAMBI (BMP and activin membrane bound inhibitor)
- BBS2 (Bardet-Biedl syndrome 2)
- BBS4 (Bardet-Biedl syndrome 4)
- CACNA1A (calcium voltage-gated channel subunit alpha1 A)
- CACNA1B (calcium voltage-gated channel subunit alpha1 B)
- CCKBR (cholecystokinin B receptor)
- CCNYL1 (cyclin Y like 1)
- CD274 (CD274 molecule)
- CDH23 (cadherin related 23)
- CDK5 (cyclin dependent kinase 5)
- CLK1 (CDC like kinase 1)
- CLP1 (cleavage factor polyribonucleotide kinase subunit 1)
- CPE (carboxypeptidase E)
- DLG2 (discs large MAGUK scaffold protein 2)
- DST (dystonin)
- ELMOD1 (ELMO domain containing 1)
- ERBB3 (erb-b2 receptor tyrosine kinase 3)
- ERBIN (erbb2 interacting protein)
- ESR1 (estrogen receptor 1)
- ESR2 (estrogen receptor 2)
- FBXL3 (F-box and leucine rich repeat protein 3)
- FGF11 (fibroblast growth factor 11)
- FLNC (filamin C)
- GABBR1 (gamma-aminobutyric acid type B receptor subunit 1)
- GABBR2 (gamma-aminobutyric acid type B receptor subunit 2)
- GABRR1 (gamma-aminobutyric acid type A receptor subunit rho1)
- HOXB13 (homeobox B13)
- KCND2 (potassium voltage-gated channel subfamily D member 2)
- KCNIP3 (potassium voltage-gated channel interacting protein 3)
- KCNJ16 (potassium inwardly rectifying channel subfamily J member 16)
- KDM8 (lysine demethylase 8 (putative))
- KIF1A (kinesin family member 1A)
- KIF1B (kinesin family member 1B)
- KLF7 (KLF transcription factor 7)
- L1CAM (L1 cell adhesion molecule)
- LPAR5 (lysophosphatidic acid receptor 5)
- MADD (MAP kinase activating death domain)
- MAP1B (microtubule associated protein 1B)
- MAP3K1 (mitogen-activated protein kinase kinase kinase 1)
- MAPK6 (mitogen-activated protein kinase 6)
- MGLL (monoglyceride lipase)
- MRGPRD (MAS related GPR family member D)
- MRPS35 (mitochondrial ribosomal protein S35)
- MUSK (muscle associated receptor tyrosine kinase)
- MYO6 (myosin VI)
- MYOG (myogenin)
- NBEA (neurobeachin)
- NDUFS4 (NADH:ubiquinone oxidoreductase subunit S4)
- NOS2 (nitric oxide synthase 2)
- NRG1 (neuregulin 1)
- NTRK1 (neurotrophic receptor tyrosine kinase 1)
- PCSK2 (proprotein convertase subtilisin/kexin type 2)
- PDYN (prodynorphin)
- PITX3 (paired like homeodomain 3)
- PROKR1 (prokineticin receptor 1)
- PRX (periaxin)
- PTPRG (protein tyrosine phosphatase receptor type G)
- RNF7 (ring finger protein 7)
- RYR1 (ryanodine receptor 1)
- SHANK3 (SH3 and multiple ankyrin repeat domains 3)
- SLC17A7 (solute carrier family 17 member 7)
- SLC38A10 (solute carrier family 38 member 10)
- SLC5A7 (solute carrier family 5 member 7)
- SLC6A9 (solute carrier family 6 member 9)
- SLC7A7 (solute carrier family 7 member 7)
- SMN1 (survival of motor neuron 1, telomeric)
- SNAP25 (synaptosome associated protein 25)
- SOX10 (SRY-box transcription factor 10)
- SPP1 (secreted phosphoprotein 1)
- STOML3 (stomatin like 3)
- TACR1 (tachykinin receptor 1)
- TCF7 (transcription factor 7)
- TLR2 (toll like receptor 2)
- TLR4 (toll like receptor 4)
- TMC1 (transmembrane channel like 1)
- TMEM68 (transmembrane protein 68)
- TRPA1 (transient receptor potential cation channel subfamily A member 1)
- TRPV4 (transient receptor potential cation channel subfamily V member 4)
- TSHZ3 (teashirt zinc finger homeobox 3)
- XBP1 (X-box binding protein 1)
- XYLB (xylulokinase)

Link: http://www.informatics.jax.org/searches/Phat.cgi?id=MP:0005316
